Organism: Homo sapiens
Source: Harmonizome dataset GO Biological Process Annotations 2025
Set type: biological process
Association: gene-biological process associations from curated gene annotations
Measurement: association by literature curation

Genes (11):
- CX3CL1 (C-X3-C motif chemokine ligand 1)
- SMARCD3 (SWI/SNF related BAF chromatin remodeling complex subunit D3)
- DCT (dopachrome tautomerase)
- KDM1A (lysine demethylase 1A)
- ZNF335 (zinc finger protein 335)
- VEGFA (vascular endothelial growth factor A)
- CTNNB1 (catenin beta 1)
- FZD9 (frizzled class receptor 9)
- DISC1 (DISC1 scaffold protein)
- DRD2 (dopamine receptor D2)
- CX3CR1 (C-X3-C motif chemokine receptor 1)

Gene set: positive regulation of neuroblast proliferation
Any process that activates or increases the rate of neuroblast proliferation. (Gene Ontology, GO_0002052)
Link: http://amigo.geneontology.org/amigo/term/GO:0002052
